Organism: Homo sapiens
Source: miEAA, miRTarBase mature

microRNAs (23):
- hsa-miR-484
- hsa-miR-4262
- hsa-miR-3925-5p
- hsa-miR-181a-5p
- hsa-miR-510-5p
- hsa-miR-374c-5p
- hsa-miR-369-3p
- hsa-miR-181c-5p
- hsa-miR-101-3p
- hsa-miR-655-3p
- hsa-miR-3123
- hsa-miR-335-5p
- hsa-miR-218-5p
- hsa-miR-769-5p
- hsa-miR-4662a-3p
- hsa-miR-3976
- hsa-miR-99a-5p
- hsa-miR-186-5p
- hsa-miR-151a-5p
- hsa-miR-6777-3p
- hsa-miR-181d-5p
- hsa-miR-181b-5p
- hsa-miR-215-3p

microRNA set: SPIRE1
